Klf6
Mus musculus, miEAA, NPInter mature

microRNAs (12):
- mmu-miR-129-2-3p
- mmu-miR-139-3p
- mmu-miR-15b-3p
- mmu-miR-18a-3p
- mmu-miR-18b-5p
- mmu-miR-1969
- mmu-miR-22-3p
- mmu-miR-323-3p
- mmu-miR-342-3p
- mmu-miR-377-3p
- mmu-miR-532-3p
- mmu-miR-669b-5p
